regulation of cell division
Canis lupus familiaris, Gene Ontology annotations

Any process that modulates the frequency, rate or extent of the physical partitioning and separation of a cell into daughter cells.

Identifier: GO:0051302
Parent terms: is a regulation of cellular process
Regulates: regulates cell division
Child terms with annotated genes: regulation of asymmetric cell division (1); regulation of epidermal cell division (2); regulation of cytokinesis (56); positive regulation of cell division (35); negative regulation of cell division (8); regulation of stem cell division (4)
Aspect: biological process
Evidence codes: IBA biological aspect of ancestor; IEA electronic annotation; ISS sequence or structural similarity

Genes annotated directly (2):
- FSD1 (fibronectin type III and SPRY domain containing 1): involved in, IBA; IEA
- OOEP (oocyte expressed protein): involved in, ISS

Genes annotated directly: involved in, IEA (10):
DR1, KAT14, KAT2A, KIF18B, MBIP, PLK3, SGF29, TADA2A, YEATS2, ZZZ3

Further genes annotated to more specific terms (74):
- A0A8I3MHR2
- ANKRD53 (ankyrin repeat domain 53)
- ATXN10 (ataxin 10)
- AURKA (aurora kinase A)
- AURKB (aurora kinase B)
- AURKC (aurora kinase C)
- BLM (BLM RecQ like helicase)
- CCDC66 (coiled-coil domain containing 66)
- CCP110 (centriolar coiled-coil protein 110)
- CDC14A (cell division cycle 14A)
- CDC42 (cell division cycle 42)
- CENPV (centromere protein V)
- CHMP4C (charged multivesicular body protein 4C)
- CIT (citron rho-interacting serine/threonine kinase)
- CSPP1 (centrosome and spindle pole associated protein 1)
- CXCR5 (C-X-C motif chemokine receptor 5)
- DCDC1 (doublecortin domain containing 1)
- DRD2 (dopamine receptor D2)
- DRD3 (dopamine receptor D3)
- E2F7 (E2F transcription factor 7)
- E2F8 (E2F transcription factor 8)
- ECT2 (epithelial cell transforming 2)
- ENTR1 (endosome associated trafficking regulator 1)
- EVI2B (ecotropic viral integration site 2B)
- EXOC7 (exocyst complex component 7)
- FGF1 (fibroblast growth factor 1)
- GIT1 (GIT ArfGAP 1)
- GPR15LG (G protein-coupled receptor 15 ligand)
- HTR2B (5-hydroxytryptamine receptor 2B)
- INSC (INSC spindle orientation adaptor protein)
- KDF1 (keratinocyte differentiation factor 1)
- KIF14 (kinesin family member 14)
- KIF20A (kinesin family member 20A)
- KIF20B (kinesin family member 20B)
- KLHL13 (kelch like family member 13)
- KLHL21 (kelch like family member 21)
- LBH (LBH regulator of WNT signaling pathway)
- LOC100684434 (aurora kinase A-like)
- LOC119867156 (aurora kinase B-like)
- LOC491316 (midkine)
- MAP10 (microtubule associated protein 10)
- MAP9 (microtubule associated protein 9)
- MDK (midkine)
- MYC (MYC proto-oncogene, bHLH transcription factor)
- NKX3-1 (NK3 homeobox 1)
- NUP62 (nucleoporin 62)
- PDXP (pyridoxal phosphatase)
- PIK3R4 (phosphoinositide-3-kinase regulatory subunit 4)
- PIN1 (peptidylprolyl cis/trans isomerase, NIMA-interacting 1)
- PKP4 (plakophilin 4)
- PLK1 (polo like kinase 1)
- PRC1 (protein regulator of cytokinesis 1)
- PRKCE (protein kinase C epsilon)
- PTN (pleiotrophin)
- RAB11A (RAB11A, member RAS oncogene family)
- RAB11FIP3 (RAB11 family interacting protein 3)
- RAB11FIP4 (RAB11 family interacting protein 4)
- RACGAP1 (Rac GTPase activating protein 1)
- RHOA (ras homolog family member A)
- RXFP3 (relaxin family peptide receptor 3)
- SETD2 (SET domain containing 2, histone lysine methyltransferase)
- SFRP2 (secreted frizzled related protein 2)
- SMYD5 (SMYD family member 5)
- SPAST (spastin)
- SSTR5 (somatostatin receptor 5)
- TAS1R2 (taste 1 receptor member 2)
- TGFB1 (transforming growth factor beta 1)
- TGFB2 (transforming growth factor beta 2)
- TP63 (tumor protein p63)
- TXNIP (thioredoxin interacting protein)
- UVRAG (UV radiation resistance associated)
- VPS4A (vacuolar protein sorting 4 homolog A)
- WNK1 (WNK lysine deficient protein kinase 1)
- ZFYVE26 (zinc finger FYVE-type containing 26)
